Organism: Homo sapiens
Source: Gene Ontology annotations
Aspect: biological process
Evidence codes: IEA electronic annotation; TAS traceable author statement

Genes annotated directly (2):
- BRSK1 (BR serine/threonine kinase 1): involved in, TAS PMID:18268107; IEA
- BRSK2 (BR serine/threonine kinase 2): involved in, TAS PMID:18268107; IEA

Further genes annotated to more specific terms (3):
CDH2, NLGN2, PTEN

GO term: regulation of synaptic vesicle clustering
Any process that modulates the frequency, rate or extent of synaptic vesicle clustering.
Identifier: GO:2000807
Parent terms: is a regulation of localization
Regulates: regulates synaptic vesicle clustering
Child terms with annotated genes: negative regulation of synaptic vesicle clustering (1); positive regulation of synaptic vesicle clustering (2)
